Heart muscle - Smooth muscle cells (cell type enriched in tissue)
Homo sapiens, Human Protein Atlas

Genes (42):
ACAN, ACTA2, ACTG2, ANGPT1, CC2D2A, CHRM3, ENTPD3, FAT3, FGF13, FHL5, GPR20, GPR21, IRAG1, ITGA8, ITIH3, KCNAB1, KCNMA1, KCNMB1, LMOD1, LRRC10B, MUSTN1, MYH10, MYH11, MYLK, MYOZ1,
NKD1, NRIP2, NTRK3, OR51E2, PCP4L1, PDZRN4, PLEKHG3, PTCHD1, RANBP3L, RERGL, SEMA3D, SERPINI1, SLC22A3, ST6GAL2, TAGLN, WFDC1, ZBTB7C
